Organism: Rattus norvegicus
Source: ChIP-Atlas target genes
Method: ChIP-seq peaks within 1 kb of the transcription start site, averaged over public experiments; at most 1,000 genes are listed

Genes ranked by mean peak score (998):
Zfp292, Kng2, Kng1, Mettl25, Ccdc59, Wwc2, Jade2, C3, Dnajb9, Chic2, Cks2, Tubgcp5, Hsdl2, Mogs, Cyp2r1, Ptpa, Crat, Zc3h7a, Pcid2, Cul4a, Adck1, Itih3, Esam, Lrp5, Scyl2,
Zbtb44, Zfp709, Adamtsl4, Plpp2, Ttc27, Abcb11, Mcfd2, Tank, Sox12, Snx17, Eif2b4, Hes6, Rpl7, Rdh10, Pemt, Wars2, Slc25a47, Fasn, Psmb2, Slc22a5, Trpm7, Tert, Abhd15, Slco2b1, Map7d1,
Msh2, Nfic, Erlin1, Tmub1, Mlst8, Gnpnat1, Pus10, Pex13, Zdhhc12, Irs3, Sod2, Cry1, Snrpc, Dnaaf1, Zc3h14, Tp53inp2, Mink1, Traf2, Prxl2c, Rexo5, Eri2, Sdha, Ccdc127, Ttbk1, Stk24,
Pgp, Rbm27, Mcmbp, Dpy19l1, Slc35d1, Gstt3, Phospho1, Rhbdd3, Ewsr1, Cdkn1b, Hoga1, Ndrg2, Scfd2, Pym1, Pcca, Apoa5, Coq10b, Apof, Angptl2, Usp22, Lcat, Cd320, Cyp20a1, Il17b, Usp51,
Eif3c, Agpat3, Stmn3, Spg7, Card10, Gsto1, Rab24, Prelid1, P2rx4, Mmaa, Zfp52, Cebpb, Nadk2, Serpinf1, Inpp5k, Hjv, Hmgcr, Pex2, Clcn3, Ubl3, Vav2, Ado, Vat1, Emc10, Atg5,
RT1-CE16, RT1-A1, RT1-CE4, Tmem218, Capn5, Phlpp1, Odc1, Pctp, Ttc36, Abcb8, Phaf1, Nup155, Trim13, Dmac1, Ces1c, Kpna3, Aldh6a1, LOC499584, Abcb1a, Ttc39b, Leng8, Sesn1, Cep57l1, Sec14l2, Mx2,
Rai14, Zfp706, F10, Cdc42, Slc37a2, Hnrnpu, Pdlim5, Ndufaf3, Alcam, Maea, Acot5, Tbc1d9, Exoc6b, Ints2, Jup, Rarg, Mfsd6, Sh3glb1, Napa, Cinp, Bcl6b, Rtn4rl1, Cmtm8, Agk, Zmpste24,
RT1-A2, Erp29, Noc4l, Ddx51, Flad1, Atp6v1g1, Usp49, Osbp, Oxa1l, Eif3a, Pard3, Fsaf1, Gnpat, Sec11a, Pigu, Pdha1, Lmna, Isca1, Nhlrc1, RT1-CE5, Tmem14c, C1h6orf120, Acot12, Marchf5, Eif4a1,
Vma12, Taldo1, Zfp36l1, Abcb6, Sec24b, Slain2, Elk4, Mrpl4, Slc68a1, Hyou1, Ptov1, Il7, Rdh8, Klf16, Hbp1, Cnot8, Rarres2, Rgl3, Slc35a3, Slc20a2, RT1-CE7, RT1-CE11, Npc1, Lekr1, Rangap1,
Ninj1, Per3, Hp, Tns2, Timm21, Ndufa10, RT1-A3, Ankrd55, Fam20a, Unc119b, Nfkbia, Usp16, Sfr1, Ndufaf4, Inhbe, Serpinc1, Cyb5r4, Pa2g4, Pigx, Nrf1, Cep19, Rab8a, Mybl1, Mocs2, Cmbl,
Stt3b, Map1lc3a, Rock2, As3mt, Srxn1, Zbtb42, Tmem170b, Cct6a, Pdp2, Vezf1, Amt, Epha1, C5, Cyp2b3, Gpld1, Mob3c, Arhgef1, Parvb, Nck1, Chchd1, Map4k3, Ephx1, Htra1, Errfi1, Gmnn,
Hspa1b, Api5, Sfmbt1, Srebf2, Pabpc1, Fst, Dapk3, Ccdc62, Arhgdia, Mgst1, Tubb2a, Nnmt, Lrp1, Lsr, Kifap3, Acmsd, Patl1, Zc3h6, Grk5, Cenpu, Pde8a, Rnf11, Crebl2, Rdh14, Peli1,
Elovl2, Top1mt, Ptgfr, Dazap2, Sp4, Tmem120a, Sult2a1, Amotl2, Ctsl, Sult2a6, Otud7b, Herpud1, Serpine1, Mpc1, Ttc38, Ildr1, H6pd, Zbtb43, Plin5, Rnf26, Epb41l4b, Gatad2a, Tm2d2, Rasl10b, Park7,
Adam9, Afg1l, Dnajc15, Osgin1, Gltpd2, Odf2, Pck1, Timm23, Parg, Zfp282, Smc5, Smim22, Nme3, Lgals8, Ulk3, Pdxk, Gtf3c1, Fbxl12, Snapin, Nek1, Fh, Kdm8, Agpat1, Mal, Hmgb2,
Neurl2, Nek2, Ctsa, Fam53a, Apoe, Ankrd33b, Fbxo3, Sdhaf2, Rab32, Cpsf7, Stxbp6, Insr, Cdc5l, Oas1b, Parp2, Rab6a, Atp5f1e, Slc44a1, Nr2c1, Arl8b, Exoc6, Bhmt, Mapk8, RT1-CE2, Eci3,
Ccl9, Slc25a39, Ccdc50, Mt1a, Ubc, Tmem150a, Gm2a, Dusp3, Zfp513, Fdx1, RT1-CE10, Notum, Mrpl34, Safb, Safb2, Dock8, Thumpd3, Mrps30, Nr0b2, LOC100362981, NEWGENE_1311937, Cavin3, Srsf11, Kiaa0930, Itga5,
Prxl2b, Abhd10, Sdf2l1, Fam168b, Shpk, Ctns, Psmc3, Tm4sf4, Gucy2c, Capn7, Wbp4, Serping1, Trip12, Fbxo36, Cdc42bpb, Rnmt, Mims1, Taar7g, Tmem106b, Extl1, RT1-CE3, Nat10, Naxd, Dph5, Ntsr2,
Shc1, Tsen34, Mboat7, Pnpla3, Bbox1, Gadd45a, Agtr1a, Brap, Rnase4, Rpl9, Lias, Cpn1, Ndufb5, Mrpl47, Eprs1, Ercc2, Dap3, Ash1l, Pxdc1, Lig3, Spsb3, Rabggtb, Nubp2, Dock9, Lactb,
Tmem175, Gak, Fkbp4, St8sia3, Bhlhe40, Trap1, Rnase1l1, Glis2, Ints7, Dcun1d4, Dnajc11, Uqcr11, Ankrd9, Gamt, Rbp4, Rdh7, Txnl4a, Naa12, Acadl, Mtfp1, Faap20, Tpcn1, Stx4, Slc29a2, Hmgn1,
Birc6, Man1a1, Maip1, Hspb8, Armc8, Sptlc2, Zkscan1, Asgr2, Rflnb, Myo18a, Rnf5, Gcgr, Trmt10a, Trim11, Kdelr1, Ergic3, Iscu, Fezf1, Atl3, Igfals, Cactin, Pls3, Tpcn2, Atosa, Dusp23,
Prelid2, Nop9, Mif4gd, Dhrs1, Cox5a, Cebpd, Ext1, Mcu, Rps10, Spring1, Rnft2, Ube2e3, Qsox2, Nhej1, Habp4, Daxx, Sts, Ptges3l1, Myo1b, Reep4, Rbks, Babam2, Sec22b, Tymp, Rnf139,
Agpat5, Cfl2, Cdc6, Cfb, Ctr9, Hagh, Fahd1, Stk11, Oas1a, Ndc1, Hacl2, Atpaf2, Pdilt, Uqcrb, Siae, Acadm, Kin, Atp5f1c, Snx33, Foxo1, Flcn, L2hgdh, Dmac2l, Gsap, Ten1,
Akap8l, Por, Ptpdc1, Ilrun, Foxj3, Pprc1, Aldh1a2, Slc25a45, Abcb4, RT1-CE14, Aass, Ube2g1, Sec61a1, Sirt2, Nfkbib, Tatdn2, Slc25a33, Rptor, Rhobtb1, Nab1, Hectd2, Mpc2, Dcaf6, Ubac1, Nrp1,
Mob1b, Pank3, Slbp, Sharpin, Maf1, Nectin3, Epha7, Uqcrc1, Usp28, Mthfs, Etfb, Tmprss6, Slf2, Slc35e3, Marchf6, Acot7, Tbx6, Gzf1, Rtn3, Cyp4a1, Camta1, Hrgl1, Hrg, Miso1, Fbxo4,
Usp30, Stx2, Pgm1, Dtnb, Hook3, Mrpl45, Lmbrd1, Tars3, Melk, M6pr, Kank2, Ppp1r11, Pnkd, Chdh, Ppard, Gpd2, Otud4, B3gat3, Strn3, Ints10, Ap4s1, Ppp1r12c, Sars1, Fam110a, Nfu1,
Slc27a5, Dgat1, Crip2, Gas2l1, Etnk1, Arnt, Eif3f, Msrb1, Adsl, Rbpj, Lztr1, Tmem134, Lrrc20, Lsm1, Bag4, Eloa, Dtd1, Nr3c2, Esrrg, Alkbh7, Galm, Ist1, Gne, C8h3orf62, Cpn2,
Bin1, Fech, Gpc4, Rbpms2, Ppara, Septin2, Mad1l1, Hdlbp, Btd, Ankrd65, Sox13, Top2b, Nutf2, Med20, Bysl, Lrch4, Agmat, Tpt1, Snrnp70, Gda, Cmtr1, Azi2, Klhl9, Ung, Pfkl,
Kiaa0232, Pkn2, Rnf215, Plec, Lrrc58, Akr1c12, Necab2, Mier2, Exosc4, Hbegf, Mtm1, Dcaf11, Arfgef2, Mief1, Rnf103, Lipt2, Dhx9, Cep63, Anapc13, Dhtkd1, Il4r, Smim13, Zfyve16, Pcyt1a, Nfe2l2,
Tmem135, Slc9d1, Dcun1d2, Ndufb7, Cyp4f4, Suclg1, Pdia5, Tec, Ca5a, Echdc2, Fxyd1, Vps33b, Vamp3, Tmem19, Rab34, C8h15orf61, Snx27, Lnpep, Clcn2, Fam43a, Engase, Bri3, Icam1, Lactb2, Ddx6,
Qser1, Klhl28, Slc25a11, Rnf167, Bola3, Lars1, Pdhb, Fbxw5, Taf1b, Morn2, Ube2f, Rab10, Mrpl20, Hgfac, Cog7, Snx19, Acox1, Vti1b, Pxn, Serinc5, Suox, Rpl37, Ulk2, Cast, Rpia,
Arl4a, Acadvl, Pim3, Ctsd, Spata13, Itprid2, Cyp2d1, Rpl27, Fam20c, Dld, Mrpl58, Faf1, Pja2, Irak2, Rnf152, Ctbp1, Cnnm3, Krtap10-10l1, Krtap10l1, Stoml1, Prkab1, Nit2, Aldh2, Ogdh, Trmt2a,
Ranbp1, Atad2, Azin1, Rwdd1, Tagln2, Rdh11, Gtf2b, Aadat, Btrc, Bbof1, Mtrfr, Mphosph9, Slc25a25, Large1, Hpn, Nudt19, Unc50, Gspt1, Coa5, Hdgfl2, Rps12l4, Brcc3, Arl1, Lemd3, Apip,
Acaa1b, Igsf10, Atp5mc2, Ubb, Socs5, Pitpnb, Mad2l2, E4f1, Cisd3, Trit1, Scyl3, Eif2s2, Smarcal1, Zfp319, Usb1, Klkb1, Scrib, C20h6orf89, Rpl11, Gtpbp4, Amd1, Pdgfa, Trpc1, Atp5f1a, Slc25a26,
Shisa3, Smarcd2, Slc48a1, Klhl24, Thap4, Strn, Gmfb, Prcc, Etv3, Cyp3a18, Mnt, Ugt2b1, C1h11orf58, Nup153, Slc22a4, Cyp4a3, Cln5, Utp3, Nat8f2, Cebpg, Sh3bp5l, Gckr, Ece1, Tbc1d9b, Tsen15,
Proser1, Plbd1, Nmnat3, Myh10, Irak1bp1, Ablim3, Cebpa, Ap3m1, Adk, Ep400, Stk25, Rttn, Cnn3, Ggact, Pold3, Kgd4, Cald1, Ppat, Paics, Syt17, Imp4, Vma22, Usp15, Ptp4a1, Tcf7l1,
Ube2m, Apbb3, Cdc37, Cyp2c6, Reep3, Sdf4, Aamp, Pum1, Rnf216, Pomt2, Gstz1, Zfp865, St3gal3, Herpud2, Zfp612, Rhpn1, Ahcy, Polr2e, Ttc7a, Nop2, Kcna7, Itpr1, Ern1, Hipk3, Rpgrip1l,
Fto, Tbc1d2, Dnajb1, Brca1, Slc11a2, Msantd4, Kif1c, Inca1, Dot1l, Pcgf3, Tlcd1, Ccdc167, Nampt, Nipsnap2, Trim23, Trappc13, Ppp4r1, Naa20, Galc, Snx18, Fitm2, Aifm1, Rab21, Sft2d2, C13h1orf53,
Uqcrfs1, Aars2, Hbs1l, Pnck, Grpel1, Myo9b, Khk, Haus8, Snapc3, Golga4, Eif5, Sypl1, Crem, Actr8, Cluh, Pskh1, Dhrsx, Ap5s1, Sh2d4a, Pcyt2, Mettl9, Ubqln1, Tdg, Cyth1, Tfcp2l1,
Acvr2a, Zfyve9, Smad2, Rab2a, Diablo, Zdhhc14, Nbr1, Smc6, Gen1, Tef, Nadk, Atg10, Prdx6, Gchfr, Dck, Spr, Zfx, Eif2d, Dclk2, Wdsub1, Ppp1r7, Dcaf10, Sppl2a, Prkag2, Chmp3,
Cse1l, Dnmt1, Trabd, Ak2, Ankrd23, Ptger3, Sema6d, Pyurf, Thpol1, Mkln1, Arih1, Mknk1, Rps6kc1, Fsip1, Cdk5rap2, Ptgr3, Chchd2l2, Cyp7a1, Ciz1, Cyc1, Urm1, Tmem216, Tfpt

Factor: Nr1h4 (nuclear receptor subfamily 1, group H, member 4)
